PMC2759144__F4
Homo sapiens, Harmonizome dataset PFOCR Pathway Figure Associations 2024

Model depicting the E2Fs-FA/BRCA axis in the control of cell fate (Pathway Figure Optical Character Recognition, )

Study: PMC2759144
Link: https://pfocr.wikipathways.org/figures/PMC2759144__F4.html
Set type: pathway
Association: protein-pathway associations extracted from figures in published literature
Measurement: association by literature curation

Genes (11):
- FANCG (FA complementation group G)
- FANCL (FA complementation group L)
- FANCD2 (FA complementation group D2)
- FANCE (FA complementation group E)
- FANCC (FA complementation group C)
- E2F1 (E2F transcription factor 1)
- FANCB (FA complementation group B)
- FANCF (FA complementation group F)
- FANCA (FA complementation group A)
- FANCM (FA complementation group M)
- BRCA1 (BRCA1 DNA repair associated)
